Disease: retinitis pigmentosa 56
Species: Danio rerio
Database: Alliance of Genome Resources disease annotations
Description: A retinitis pigmentosa that has material basis in mutation in the IMPG2 gene on chromosome 3q12.3.
Identifier: DOID:0110371
Synonyms: RP56
Parent terms: is a autosomal recessive disease; is a retinitis pigmentosa
Evidence codes: IEA electronic annotation

Associated genes (2):
- impg2b (interphotoreceptor matrix proteoglycan 2b): implicated via orthology, IEA based on IMPG2 (Hsa), Impg2 (Mmu)
- impg2a (interphotoreceptor matrix proteoglycan 2a): implicated via orthology, IEA based on IMPG2 (Hsa), Impg2 (Mmu)
